microRNA set: RASSF6
Species: Homo sapiens
Database: miEAA, miRTarBase mature

microRNAs (24):
hsa-miR-1256, hsa-miR-1277-5p, hsa-miR-128-3p, hsa-miR-148b-3p, hsa-miR-181a-5p, hsa-miR-1976, hsa-miR-329-3p, hsa-miR-335-5p, hsa-miR-362-3p, hsa-miR-3941, hsa-miR-4528, hsa-miR-4720-5p, hsa-miR-4722-3p, hsa-miR-4740-3p, hsa-miR-4789-3p, hsa-miR-4789-5p, hsa-miR-4799-3p, hsa-miR-5580-3p, hsa-miR-5588-5p, hsa-miR-603, hsa-miR-6727-3p, hsa-miR-6747-3p, hsa-miR-6778-3p, hsa-miR-8485
